Organism: Caenorhabditis elegans
Source: Gene Ontology annotations
Aspect: molecular function
Evidence codes: IBA biological aspect of ancestor; IEA electronic annotation; ISS sequence or structural similarity

Genes annotated directly (2):
- cdgs-1: enables, IEA; IBA
- Y71F9B.2: enables, IEA; ISS; IBA

GO term: phosphatidate cytidylyltransferase activity
Catalysis of the reaction: CTP + phosphatidate = diphosphate + CDP-diacylglycerol.
Identifier: GO:0004605
Synonyms: CDP-diacylglycerol synthase activity; CDP-diglyceride diphosphorylase activity; CDP-diglyceride pyrophosphorylase activity; CDP-diglyceride synthase activity
Parent terms: is a cytidylyltransferase activity
